# quaternary ammonium group transmembrane transporter activity (GO:0015651)

Organism: Mus musculus
Source: miEAA, GO Annotations indirect mature

microRNAs (14):
- mmu-miR-1187
- mmu-miR-1198-5p
- mmu-miR-297a-5p
- mmu-miR-297b-5p
- mmu-miR-297c-5p
- mmu-miR-466a-5p
- mmu-miR-466d-5p
- mmu-miR-466e-5p
- mmu-miR-466i-5p
- mmu-miR-466k
- mmu-miR-466l-5p
- mmu-miR-466p-5p
- mmu-miR-511-3p
- mmu-miR-694
